Organism: Homo sapiens
Source: Enrichr library Rare Diseases AutoRIF Gene Lists
Set type: genes associated with a disease
Resource: https://amp.pharm.mssm.edu/geneshot/

Genes (61):
- TUBB4A (tubulin beta 4A class IVa)
- CNTNAP2 (contactin associated protein 2)
- SRI (sorcin)
- RAB3GAP1 (RAB3 GTPase activating protein catalytic subunit 1)
- ABR (ABR activator of RhoGEF and GTPase)
- PAX1 (paired box 1)
- RRH (retinal pigment epithelium-derived rhodopsin homolog)
- FH (fumarate hydratase)
- POLE (DNA polymerase epsilon, catalytic subunit)
- MCC (MCC regulator of Wnt signaling pathway)
- PTPN11 (protein tyrosine phosphatase non-receptor type 11)
- FLNA (filamin A)
- COL4A1 (collagen type IV alpha 1 chain)
- TUBB3 (tubulin beta 3 class III)
- ERG (ETS transcription factor ERG)
- ZAN (zonadhesin)
- COIL (coilin)
- PAFAH1B1 (platelet activating factor acetylhydrolase 1b regulatory subunit 1)
- LHX2 (LIM homeobox 2)
- DCC (DCC netrin 1 receptor)
- SHH (sonic hedgehog signaling molecule)
- ADAMTS4 (ADAM metallopeptidase with thrombospondin type 1 motif 4)
- HOXC8 (homeobox C8)
- AIDA (axin interactor, dorsalization associated)
- ARFGEF2 (ARF guanine nucleotide exchange factor 2)
- SRPX2 (sushi repeat containing protein X-linked 2)
- SLC1A3 (solute carrier family 1 member 3)
- TUBB (tubulin beta class I)
- ECD (ecdysoneless cell cycle regulator)
- TUBA1A (tubulin alpha 1a)
- FAS (Fas cell surface death receptor)
- WDR62 (WD repeat domain 62)
- VLDLR (very low density lipoprotein receptor)
- TUBB2B (tubulin beta 2B class IIb)
- MARCO (macrophage receptor with collagenous structure)
- EDA (ectodysplasin A)
- PAX6 (paired box 6)
- COL4A2 (collagen type IV alpha 2 chain)
- GFAP (glial fibrillary acidic protein)
- MTHFR (methylenetetrahydrofolate reductase)
- EMX2 (empty spiracles homeobox 2)
- RELN (reelin)
- TSC2 (TSC complex subunit 2)
- YWHAE (tyrosine 3-monooxygenase/tryptophan 5-monooxygenase activation protein epsilon)
- CAD (carbamoyl-phosphate synthetase 2, aspartate transcarbamylase, and dihydroorotase)
- SIX3 (SIX homeobox 3)
- TUBA8 (tubulin alpha 8)
- TSC1 (TSC complex subunit 1)
- SOX2 (SRY-box transcription factor 2)
- ARX (aristaless related homeobox)
- COL18A1 (collagen type XVIII alpha 1 chain)
- NBN (nibrin)
- SLC1A2 (solute carrier family 1 member 2)
- TUBB2A (tubulin beta 2A class IIa)
- GDA (guanine deaminase)
- DCX (doublecortin)
- DCD (dermcidin)
- HESX1 (HESX homeobox 1)
- POMC (proopiomelanocortin)
- EOMES (eomesodermin)
- RHO (rhodopsin)

Gene set: Schizencephaly
